Organism: Homo sapiens
Source: miEAA, NPInter precursor

microRNAs (1):
- hsa-mir-210

microRNA set: hsa-miR-874
